# substrate adhesion-dependent cell spreading

Organism: Rattus norvegicus
Source: Gene Ontology annotations
Aspect: biological process
Evidence codes: IBA biological aspect of ancestor; IEA electronic annotation; IMP mutant phenotype; ISO sequence orthology; ISS sequence or structural similarity

The morphogenetic process that results in flattening of a cell as a consequence of its adhesion to a substrate.

Genes annotated directly (8):
- Fer (FER tyrosine kinase): involved in, ISS; IEA; ISO
- Ilk (integrin-linked kinase): involved in, IMP PMID:16941698; IBA; ISO
- Lamb1 (laminin subunit beta 1): involved in, IBA; ISO
- Parva (parvin, alpha): involved in, ISS; IBA; ISO
- Pxn (paxillin): acts upstream of or within, ISO | involved in, IBA
- Rac1 (Rac family small GTPase 1): acts upstream of or within, ISO | involved in, ISS; ISO
- Radil (Rap associating with DIL domain): acts upstream of or within, ISO | involved in, IBA
- Tyro3 (TYRO3 protein tyrosine kinase): acts upstream of or within, ISO | involved in, ISS

Genes annotated directly: involved in, IEA; ISO (9):
Itga4 Peak1 Lama5 Itgb7 Lamc1 Epha1 Itgav Ephb3 Itgb3

Genes annotated directly: acts upstream of or within, ISO (9):
- Mertk (MER proto-oncogene, tyrosine kinase)
- Fndc3b (fibronectin type III domain containing 3B)
- Src (SRC proto-oncogene, non-receptor tyrosine kinase)
- Abl1 (ABL proto-oncogene 1, non-receptor tyrosine kinase)
- Fzd7 (frizzled class receptor 7)
- Axl (Axl receptor tyrosine kinase)
- Fzd4 (frizzled class receptor 4)
- Akip1 (A-kinase interacting protein 1)
- Kif14 (kinesin family member 14)

Genes annotated directly: involved in, ISO (10):
- Fermt3 (FERM domain containing kindlin 3)
- Rhoa (ras homolog family member A)
- Efna1 (ephrin A1)
- Itga8 (integrin subunit alpha 8)
- Fermt2 (FERM domain containing kindlin 2)
- Srgap2 (SLIT-ROBO Rho GTPase activating protein 2)
- Fn1 (fibronectin 1)
- Tek (TEK receptor tyrosine kinase)
- Antxr1 (ANTXR cell adhesion molecule 1)
- Rab1a (RAB1A, member RAS oncogene family)

Genes annotated directly: involved in, ISS; ISO (4):
Micall2 Popdc1 Srcin1 Vamp3

Genes annotated directly: involved in, IBA (5):
Lamb2 Lamb3 Megf9 Ntn4 Parvb

Identifier: GO:0034446
Synonyms: cell spreading during cell substrate adhesion; substrate adhesion dependent cell spreading
Parent terms: is a cell-substrate adhesion
